Organism: Homo sapiens
Source: miEAA, miRTarBase mature

microRNAs (38):
- hsa-miR-1228-3p
- hsa-miR-1302
- hsa-miR-1303
- hsa-miR-193b-5p
- hsa-miR-197-3p
- hsa-miR-20a-3p
- hsa-miR-3187-3p
- hsa-miR-329-3p
- hsa-miR-362-3p
- hsa-miR-3622a-3p
- hsa-miR-3622b-3p
- hsa-miR-3663-5p
- hsa-miR-411-5p
- hsa-miR-4298
- hsa-miR-4435
- hsa-miR-4537
- hsa-miR-4635
- hsa-miR-4648
- hsa-miR-4701-5p
- hsa-miR-4716-5p
- hsa-miR-4732-3p
- hsa-miR-4755-3p
- hsa-miR-4766-5p
- hsa-miR-4781-3p
- hsa-miR-483-5p
- hsa-miR-541-3p
- hsa-miR-548s
- hsa-miR-588
- hsa-miR-596
- hsa-miR-6131
- hsa-miR-654-5p
- hsa-miR-6769a-5p
- hsa-miR-6769b-5p
- hsa-miR-6832-5p
- hsa-miR-6849-3p
- hsa-miR-6889-3p
- hsa-miR-8485
- hsa-miR-92a-2-5p

microRNA set: MIOX
